Set: GOBP_CALCIUM_ION_TRANSMEMBRANE_TRANSPORT
Species: Mus musculus
Database: MSigDB 2026.2.Mm, GO biological process
Description: calcium ion transmembrane transport
Exact source: GO:0070588

Members (343):
Abl1, Adcyap1r1, Adrb1, Adrb2, Afg3l2, Agtr1a, Ahr, Akap5, Akap6, Akt1, Ank2, Ano6, Ano9, Anxa5, Aplnr, Arln, Asic1, Asph, Atg5, Atp13a4, Atp1a2, Atp1b1, Atp2a1, Atp2a2, Atp2a3,
Atp2b1, Atp2b2, Atp2b3, Atp2b4, Atp2c1, Atp2c2, Bak1, Bax, Bcl2, Bdkrb1, Bhlha15, Bin1, Bmp4, C2cd6, Cabp1, Cachd1, Cacna1a, Cacna1b, Cacna1c, Cacna1d, Cacna1e, Cacna1f, Cacna1g, Cacna1h, Cacna1i,
Cacna1s, Cacna2d1, Cacna2d2, Cacna2d3, Cacna2d4, Cacnb1, Cacnb2, Cacnb3, Cacnb4, Cacng1, Cacng2, Cacng3, Cacng4, Cacng5, Cacng6, Cacng7, Cacng8, Calca, Calhm1, Calm1, Calm2, Calm3, Calml3, Camk2d, Capn3,
Casq1, Casq2, Catsper1, Catsper2, Catsper3, Catsper4, Cav1, Cbarp, Ccl19, Ccl21a, Ccl21b, Ccl3, Ccn2, Ccr5, Ccr7, Cd19, Cd4, Cemip, Chd7, Cherp, Chrna4, Clec4b1, Coro1a, Cx3cl1, Cxcl10,
Cxcl9, Cxcr3, Cyba, Ddit3, Dhrs7c, Diaph1, Dmd, Drd1, Drd2, Dysf, Edn1, Ednra, Ednrb, Epo, Erln, Ero1a, F2, F2r, F2rl3, Faim2, Fasl, Fbxo11, Fcrl5, Ffar1, Fgf2,
Fkbp1a, Fkbp1b, Flna, Fmr1, Fyn, G6pd2, G6pdx, Gas6, Ghitm, Gimap3, Gimap5, Gjc2, Glp1r, Gp1ba, Gp1bb, Gp5, Gp9, Gper1, Gpm6a, Gpr35, Gpr39, Grin1, Grin2a, Grin2b, Grin2c,
Grin2d, Grin3a, Grin3b, Grina, Grm6, Grm7, Grxcr1, Gstm7, Gsto1, Hrc, Hrh1, Hspa9, Htr2a, Htr2b, Htr2c, Ibtk, Il13, Itgav, Itgb3, Itpr1, Itpr2, Itpr3, Jph3, Jsrp1, Kcnj8,
Kcnk16, Kcnn4, Lck, Letm1, Letm2, Lhcgr, Lime1, Lyn, Maip1, Map3k7, Mcoln1, Mcu, Mcub, Mcur1, Mettl21c, Micu1, Micu2, Micu3, Mrln, Ms4a1, Ms4a2, Nalcn, Ncs1, Ngf, Nol3,
Nppa, Npsr1, Ntsr1, Oga, Opa1, Oprl1, Oprm1, Orai1, Orai2, Orai3, P2rx1, P2rx2, P2rx3, P2rx4, P2rx5, P2rx6, P2rx7, P2ry12, P2ry6, Panx1, Panx3, Pawr, Pde4b, Pde4d, Pdpk1,
Pik3cg, Pkd1, Pkd1l1, Pkd1l2, Pkd1l3, Pkd2, Pkd2l1, Pkd2l2, Pkdrej, Plcb1, Plcb2, Plcb3, Plce1, Plcg1, Plcg2, Plch1, Plch2, Plcl1, Plcl2, Pln, Plp1, Pml, Ppp3ca, Ppp3cb, Ppp3cc,
Ppp3r1, Ppp3r2, Prkce, Prkd1, Prnp, Psen1, Psen2, Ptgdr2, Ptger3, Ptk2b, Ptpn22, Ptpn6, Ptprc, Rapgef3, Rem1, Rgs9, Ryr1, Ryr2, Ryr3, Scn11a, Sec61a1, Selenon, Sestd1, Slc24a1, Slc24a2,
Slc24a3, Slc24a4, Slc24a5, Slc25a23, Slc25a25, Slc30a1, Slc35g1, Slc8a1, Slc8a2, Slc8a3, Slc8b1, Sln, Smdt1, Snca, Spg7, Sri, Stim1, Stim2, Sumo1, Tgfb1, Tgfb2, Thy1, Tlr9, Tmbim1, Tmbim4,
Tmbim6, Tmc1, Tmc2, Tmco1, Tmem165, Tmem37, Tmem38a, Tmem38b, Tmem65, Tpcn2, Trdn, Trpa1, Trpc1, Trpc2, Trpc3, Trpc4, Trpc5, Trpc6, Trpc7, Trpm1, Trpm2, Trpm3, Trpm4, Trpm6, Trpm7,
Trpm8, Trpv1, Trpv2, Trpv3, Trpv4, Trpv5, Trpv6, Tspan13, Ubash3b, Ubqln1, Ubr3, Ucp2, Vdac1, Wnt3a, Xcl1, Xcr1, Ywhae, Zfas1
